Organism: Homo sapiens
Source: GenCC gene-disease validity submissions

Genes (13):
- ULK4 (unc-51 like kinase 4): limited (autosomal dominant, Ambry Genetics)
- MLH1 (mutL homolog 1): limited (autosomal dominant, Ambry Genetics)
- MSH6 (mutS homolog 6): limited (autosomal dominant, Ambry Genetics)
- NBN (nibrin): limited (autosomal dominant, Ambry Genetics)
- ATM (ATM serine/threonine kinase): moderate (autosomal dominant, Ambry Genetics)
- XPO7 (exportin 7): limited (autosomal dominant, Ambry Genetics)
- BIK (BCL2 interacting killer): limited (autosomal dominant, Ambry Genetics)
- PMS2 (PMS1 homolog 2, mismatch repair system component): limited (autosomal dominant, Ambry Genetics)
- RNASEH2B (ribonuclease H2 subunit B): limited (autosomal dominant, Ambry Genetics)
- HOXB13 (homeobox B13): definitive (autosomal dominant, Illumina) PMID:15604291 PMID:22236224
- RAPGEF4 (Rap guanine nucleotide exchange factor 4): limited (autosomal dominant, Ambry Genetics)
- MSH2 (mutS homolog 2): moderate (autosomal dominant, Ambry Genetics)
- FANCC (FA complementation group C): limited (autosomal dominant, Ambry Genetics)

Shown not to apply (1):
- MRE11 (MRE11 double strand break repair nuclease): disputed evidence (autosomal dominant, Ambry Genetics)

Disease: prostate cancer
Identifier: MONDO:0008315
